Organism: Homo sapiens
Source: RegNetwork

Targets (79):
APOC3, LPL, CYP4A22, PPARA, ILK, CPT2, DBI, ACADL, ACOX2, PPARD, CYP27A1, MAP4, AQP7, ADIPOQ, RARA, UBC, FABP1, CREBBP, NCOA6, PLTP, CPT1A, ACSL4, FABP3, ANGPTL4, PLIN1,
PPARG, MMP1, SRF, FABP4, CYP4A11, THRA, THRB, RARB, CHGB, HMGCS2, SLC27A4, RARG, ME1, ACOX3, PDPK1, ACSL6, CPT1C, GK, PCK2, ACAA1, ACADM, NR1H2, NCOR2, PAX8, ACOX1,
APOA1, NR4A1, NR1I2, VDR, PNO1, NR1H4, CD36, LRSAM1, CYP8B1, SCD, CAMK2B, NR1H3, GK2, SORBS1, ACSL1, APOA5, ACSL3, UCP1, CYP7A1, FADS2, SCD5, PCK1, CPT1B, EHHADH, OLR1,
ACSL5, APOA2, SLC27A1, SCP2

Regulator: RXRG (retinoid X receptor gamma)
